# endoplasmic reticulum membrane fusion

Organism: Mus musculus
Source: Gene Ontology annotations
Aspect: biological process
Evidence codes: IBA biological aspect of ancestor; IEA electronic annotation; ISO sequence orthology; ISS sequence or structural similarity

The joining of 2 or more lipid bilayer membranes that surround the endoplasmic reticulum.

Genes annotated directly (5):
- Bnip1 (BCL2/adenovirus E1B interacting protein 1): involved in, ISS; IEA; ISO
- Atl2 (atlastin GTPase 2): involved in, ISS (part of endoplasmic reticulum tubular network membrane organization); IEA; ISO
- Vcpip1 (valosin containing protein (p97)/p47 complex interacting protein 1): involved in, IBA; ISO
- Atl3 (atlastin GTPase 3): involved in, ISS (part of endoplasmic reticulum tubular network membrane organization); IEA; ISO
- Atl1 (atlastin GTPase 1): involved in, ISS (part of endoplasmic reticulum tubular network membrane organization); IEA; ISO

Identifier: GO:0016320
Synonyms: ER membrane fusion
Parent terms: is a endoplasmic reticulum organization; is a endoplasmic reticulum membrane organization; is a organelle membrane fusion
